Organism: Rattus norvegicus
Source: MSigDB C2, Enrichment Map gene sets
Note: members projected from human orthologs

Genes (76):
- Afp (alpha-fetoprotein)
- Akt1 (AKT serine/threonine kinase 1)
- Bax (BCL2 associated X, apoptosis regulator)
- Bglap (bone gamma-carboxyglutamate protein)
- Cdk5 (cyclin-dependent kinase 5)
- Cdk5r1 (cyclin-dependent kinase 5 regulatory subunit 1)
- Cdkn1a (cyclin-dependent kinase inhibitor 1A)
- Cga (glycoprotein hormones, alpha polypeptide)
- Creb1 (cAMP responsive element binding protein 1)
- Crebbp (CREB binding lysine acetyltransferase)
- Csf2 (colony stimulating factor 2)
- Csn2 (casein beta)
- Egr1 (early growth response 1)
- Fgg (fibrinogen gamma chain)
- Fkbp4 (FKBP prolyl isomerase 4)
- Fkbp5 (FKBP prolyl isomerase 5)
- Fos (Fos proto-oncogene, AP-1 transcription factor subunit)
- Gata3 (GATA binding protein 3)
- Gsk3b (glycogen synthase kinase 3 beta)
- Hdac1 (histone deacetylase 1)
- Hdac2 (histone deacetylase 2)
- Hsp90aa1 (heat shock protein 90 alpha family class A member 1)
- Icam1 (intercellular adhesion molecule 1)
- Ifng (interferon gamma)
- Il13 (interleukin 13)
- Il2 (interleukin 2)
- Il4 (interleukin 4)
- Il5 (interleukin 5)
- Il6 (interleukin 6)
- Irf1 (interferon regulatory factor 1)
- Jun (Jun proto-oncogene, AP-1 transcription factor subunit)
- Kmt5b (lysine methyltransferase 5B)
- Krt14 (keratin 14)
- Krt17 (keratin 17)
- Mapk1 (mitogen activated protein kinase 1)
- Mapk10 (mitogen activated protein kinase 10)
- Mapk11 (mitogen-activated protein kinase 11)
- Mapk14 (mitogen activated protein kinase 14)
- Mapk3 (mitogen activated protein kinase 3)
- Mapk8 (mitogen-activated protein kinase 8)
- Mapk9 (mitogen-activated protein kinase 9)
- Mdm2 (MDM2 proto-oncogene)
- Mmp1 (matrix metallopeptidase 1)
- Ncoa1 (nuclear receptor coactivator 1)
- Ncoa2 (nuclear receptor coactivator 2)
- Nfkb1 (nuclear factor kappa B subunit 1)
- Nr1i3 (nuclear receptor subfamily 1, group I, member 3)
- Nr3c1 (nuclear receptor subfamily 3, group C, member 1)
- Nr4a1 (nuclear receptor subfamily 4, group A, member 1)
- Pbx1 (PBX homeobox 1)
- Pck2 (phosphoenolpyruvate carboxykinase 2 (mitochondrial))
- Pomc (proopiomelanocortin)
- Pou1f1 (POU class 1 homeobox 1)
- Pou2f1 (POU class 2 homeobox 1)
- Ppp5c (protein phosphatase 5, catalytic subunit)
- Prkaca (protein kinase cAMP-activated catalytic subunit alpha)
- Prkacb (protein kinase cAMP-activated catalytic subunit beta)
- Prl (prolactin)
- Rela (RELA proto-oncogene, NF-kB subunit)
- Sele (selectin E)
- Sfn (stratifin)
- Sgk1 (serum/glucocorticoid regulated kinase 1)
- Smarca4 (SWI/SNF related BAF chromatin remodeling complex subunit ATPase 4)
- Smarcc1 (SWI/SNF related BAF chromatin remodeling complex subunit C1)
- Smarcc2 (SWI/SNF related BAF chromatin remodeling complex subunit C2)
- Smarcd1 (SWI/SNF related BAF chromatin remodeling complex subunit D1)
- Spi1 (Spi-1 proto-oncogene)
- Stat1 (signal transducer and activator of transcription 1)
- Stat5a (signal transducer and activator of transcription 5A)
- Stat5b (signal transducer and activator of transcription 5B)
- Sumo2 (small ubiquitin-like modifier 2)
- Tbp (TATA box binding protein)
- Tbx21 (T-box transcription factor 21)
- Tp53 (tumor protein p53)
- Tsg101 (tumor susceptibility 101)
- Ywhah (tyrosine 3-monooxygenase/tryptophan 5-monooxygenase activation protein, eta)

Pathway: PID_REG_GR_PATHWAY
